# sympathetic ganglion development

Organism: Bos taurus
Source: Gene Ontology annotations
Aspect: biological process
Evidence codes: IEA electronic annotation; ISS sequence or structural similarity

The process whose specific outcome is the progression of a sympathetic ganglion over time, from its formation to the mature structure.

Genes annotated directly (5):
- ASCL1 (achaete-scute family bHLH transcription factor 1): involved in, IEA
- CTNNB1 (catenin beta 1): involved in, ISS
- PHOX2B (paired like homeobox 2B): involved in, IEA
- NRP2 (neuropilin 2): involved in, IEA
- INSM1 (INSM transcriptional repressor 1): involved in, ISS

Identifier: GO:0061549
Parent terms: is a ganglion development; part of sympathetic nervous system development
